Organism: Nakaseomyces glabratus CBS 138
Source: Gene Ontology annotations
Aspect: biological process
Evidence codes: IEA electronic annotation

Genes annotated directly (1):
- CAGL0H03553g: acts upstream of or within, IEA

Further genes annotated to more specific terms (1):
CAGL0H07535g

GO term: regulation of linear element assembly
Any process that modulates the rate, frequency or extent of linear element assembly. Linear element assembly is the cell cycle process in which a proteinaceous scaffold, related to the synaptonemal complex, is assembled in association with S. pombe chromosomes during meiotic prophase.
Identifier: GO:0090006
Parent terms: is a regulation of cellular component biogenesis; is a regulation of cellular component organization; is a regulation of homologous chromosome segregation
Regulates: regulates linear element assembly
Child terms with annotated genes: regulation of linear element maturation (1)
